Gene list: PMC6742600-mmc2.xlsx-S2B Down-regulated-Unnamed 0
Species: Homo sapiens
Database: Enrichr library Rummagene signatures
Study: PMC6742600
Set type: gene sets mined from supplementary tables of open-access papers
Resource: https://rummagene.com/

Labelled down (677):
KHDRBS3, CLDN4, NOG, ISLR, CDKL1, ACKR5, NOVA1, CCM2L, CNTFR, MYO7A, SULT1C3, PIK3C2A, RASGRP3, RNF146, TSPAN13, FAM107B, S100Z, DACT1, TNFAIP1, TUSC3, BTG2, JPH1, PTPRG, DNASE1L3, TIAM1,
TET1, SMIM29, SNX21, L1TD1, ZBTB39, RHOJ, FRMD6, TYRO3, RIC1, SMTNL1, PRND, DMRTA1, LPAR1, TEK, RASSF8, BIRC2, ACO1, PTPRS, HOXB9, NCKAP5, TVP23A, SC5D, TP53INP1, MXRA8, ZFP36L1,
R3HDM2, IGDCC3, SCN3B, CEACAM1, CD69, FHIT, FN1, KITLG, TMEM26, CDH1, AGFG2, SH3PXD2A, LRIG3, PDE4D, PLAGL1, CACHD1, VIM, RGS5, RIMS2, NUAK2, NFIC, DRAM2, RAB3B, PRKCH, ZFPM2,
PEAK1, PCGF3, TMEM243, METTL15P1, SOST, AQP1, RCBTB2, GCOM1, FERMT2, ADCY4, SAV1, ARHGAP29, ASAP1, KIAA1217, GREB1L, ARL4C, SERPINE2, TNFRSF11A, ITM2C, FILIP1, SCG5, MRC2, RGS3, EPHB4, MAL2,
ANTXR2, TIGD4, LRCH1, COL6A1, FXYD6P3, GNG11, EIF4G3, CFAP97, VWA5A, CADM1, ITGA8, CCDC80, MRC1, SNCAIP, TRIO, BMPR2, ELOVL4, MOSMO, SLC16A2, RND1, DLC1, MFAP2, FAM241A, IGDCC4, KDELR3,
CYB5A, EDIL3, FOXA2, CNOT12, DGKA, ME1, CKAP4, SLC2A13, WASF1, GCC2, MMD, PRSS23, ADAMTS1, LMCD1, CD93, SBSPON, ACVRL1, TMEM45A, PCDH12, PDGFA, KLF7, IGFBP4, DYSF, MSI1, TJP1,
MOCS3, SLC7A7, MAF, PTPRN2, ASAP3, WFS1, WASF3, CTTN, SMTNL2, SULT1C4, MCC, SLC41A1, ANXA1, RCAN2, GIMAP8, TULP3, PMP22, FSCN1, PDGFB, SPOCK2, TNFRSF10D, GASK1B, NR4A1, SH3D19, CCN1,
ARHGAP28, CCKBR, NRP2, S100A13, SH3GL1, DPCD, ADAMTS12, HOXB7, LSAMP, DOCK6, MME, A2M, COL4A2, CBY1, OTX2, CPED1, VASH1, DCHS1, METTL18, NOVA2, NEDD9, CPNE2, FZD10, DNAAF4, PPP1R3B,
SHTN1, CCDC85B, CNN1, MYORG, CAMSAP2, MNDA, UNC119, DAB2, MYO6, SASH1, PALLD, GSK3B, PLPP2, CDH2, ZSWIM5, TPD52L1, EPHA4, ETS1, PLEC, TSPAN11, LAMB1, S1PR1, NHSL1, ENTPD4, CDH13,
ECE1, CLIP3, CTSV, ARSG, SUSD4, SLC12A4, FBLN1, PITX2, FLT4, JAM3, PSG4, TNFRSF21, PARVA, PSG8, COL4A5, SPTBN1, FRMD4A, COL6A2, RABAC1, SHROOM2, MYZAP, RDX, RHOB, CASK, PCDH10,
CREM, ADARB1, CLDN5, PLCD1, CALD1, PERP, AMOTL2, ADAMTS6, CAV2, PITPNA, FREM2, BLTP1, RRAS, FSTL1, SEC24D, GNG7, UBE4B, CDC42EP1, SLIT3, TSLIG3C, AFDN, SPIN4, PSG1, NES, DNAJC27,
FAM171B, TNFRSF10A, KANK1, NLGN3, PTPRB, FXYD6, CBFA2T2, PDE4B, CLEC1A, PIP4K2B, PRKN, RYK, ZSCAN30, FBXW7, CALU, SEMA6A, EXOC4, DDHD1, RGMB, TMEM101, HIF3A, MBNL2, KLF10, ZNF462, TTLL1,
SLC44A2, JAM2, C1S, CMTM3, ETS2, FRYL, SAMD4B, PDLIM4, COL4A1, PSG3, SAMD4A, HOXA9, SNRK, CRHBP, TGFBR3, PLPPR5, ABCA1, CDH7, RAB25, KIF21A, HOXA13, CRABP2, CEACAM7, SFRP1, BOD1,
CRIP2, MAP4K3, ZC2HC1A, RNF19A, FLNC, NRXN1, SMAD9, THSD1, LOXL2, JUNB, AFF4, FBXO36, CCSER2, CREB5, RASA1, TBC1D4, POGZ, IL6ST, FGFR1, SOX4, F2RL1, KL, RNF152, LIMCH1, CCND1,
GPR19, ST6GAL1, DUSP11, TGFBR2, USP31, NDRG2, FAM184A, PRDM1, SNX7, ARMCX2, B4GALT1, CPLANE1, LRMDA, CCN2, DVL3, WASL, PCMTD2, SORBS3, TNFAIP2, CYP27A1, MGLL, EDN1, CUL7, PAQR7, VSIG10,
ADGRL2, BAMBI, ALDH1A2, TDRP, SPOCK3, AHNAK, TFPI2, JCAD, COL15A1, TBX3, EFR3B, SELENOM, EPB41L4A, CMTM8, MSX1, RTL8A, SSBP2, EFEMP2, BRI3, METTL15, SALL1, CACNB3, PDZD2, TNFAIP3, DCAF15,
YAP1, GPC3, RGS6, SMIM3, SH3RF1, SMAD4, ATG4A, ZFP36, ITSN1, HDAC5, PI4K2A, CEACAM5, GIMAP4, RASIP1, HMCN1, F2RL2, SORL1, SERPINH1, PRTG, ESRP1, SOX13, TNFRSF10B, PRAG1, FAT4, TSPAN18,
BCL9, KCNC4, JAG1, BOD1L2, TMEM54, CCDC178, RASAL2, DAAM1, TTC39B, B3GNT5, TEAD1, FBLIM1, NUDT14, GPR143, EPHA2, RBFOX2, PSG9, SYN2, PLXNA2, TCIM, TTC28, GATA3, TCFL5, MMRN2, ZNF451,
NENF, DPYSL4, UACA, RIN1, FOXO1, KALRN, ALPK3, CELSR3, FLRT2, JUN, ITPKB, GAS6, RYBP, SLC27A3, SBF2, MPDZ, SYT14, NCKAP1, BAALC, SNX18, GAP43, TNFRSF19, TPBG, YY1AP1, SGIP1,
SP6, TFPI, RBM47, TRIM2, SH3PXD2B, ITGAV, DPYSL3, SPNS2, BTBD7, COL1A2, NT5E, DCBLD2, RTL8C, TRO, PABIR3, SRGAP1, HOXA10, GARRE1, AP1S2, MAP4K2, HLX, ESM1, HEBP1, DOK4, COL5A1,
SP5, NMRK1, NR2F2, NEK3, CHMP2A, LAMA1, MEF2C, MYOCD, HYAL2, APOA1, CALCRL, LRP11, CLEC2D, RALA, KLF6, ERG, ZBTB26, NHSL2, RAB30, HOPX, NDFIP2, SLC38A2, REEP1, TGFBI, GLI3,
EPHB1, CA14, YPEL3, BAZ2B, SKIL, PHGDH, KDM3A, HMGA2, MARCKS, CACNA2D1, SLC44A1, PDE8A, LIFR, STEAP2, PLEKHA1, SMARCA1, NUDT7, PYHIN1, P3H2, NRG3, ANKRD1, PRCP, DAB2IP, WLS, SMTN,
FGF12, CSRP2, KDR, PTPN14, CDH5, WWP1, SPARC, SEMA4G, SGK1, ARHGEF12, BGN, CEACAM6, RBP1, CCL2, SMO, PHLDA1, S100A10, ECSCR, SCUBE1, BCL6B, ABL2, CD109, TPST1, PODXL, APOLD1,
SRGAP2, GON4L, SCHIP1, NEBL, CLEC1B, HOXA11, PDGFD, STX12, PROCR, BTBD3, MLF1, MCOLN3, CRIM1, EPCAM, TM4SF1, CRABP1, THBD, RBPMS, PLAU, COL25A1, PRKAA2, TAL2, MAGI1, MMP16, DNAJC18,
HEG1, RAMP2, VWF, OLFML3, KLF2, POLR2M, BIN1, NAALAD2, ZNF521, VCAN, COLEC12, FAM114A1, SHC1, MCUB, PSG6, TAGLN, RTL8B, FAM171A1, ARMCX4, TSC22D2, FARP1, CD200, LRRC32, SLC18A1, TNFRSF10C,
PAK1, PRRX2, ST3GAL6, TSPAN7, LGALS1, DUSP1, GRB14, COL5A2, RNF150, TMEM204, CREB3, PHACTR2, RECK, CTSL, TNNC1, UTRN, HSPG2, RYR3, GNA14, SHE, PTK2, GDPD5, RNF217, APLNR, CTSF,
PSG7, FNDC4, ID1, CAV1, FBN2, AKT3, PHLDB2, IGF1R, GADD45B, NCKAP5L, PDLIM2, PCDH17, CXXC4, GADD45G, TENT5B, TSPAN9, FLNB, FBXO25, SPTAN1, ENTPD1, DDX25, KIF16B, TMEM37, ITGB5, TNS3,
SELENOP, SOX17
